Organism: Homo sapiens
Source: Human Protein Atlas (part 2 of 4)

Genes, continued:
- ENTPD4: (cell type enhanced, 2054275.6 Intensity)
- ENTPD6: (cell type enhanced, 13570855.9 Intensity)
- EP400: (cell type enhanced, 77634766.1 Intensity)
- EPB41L1: (cell type enhanced, 96712673.3 Intensity)
- EPC1: (cell type enhanced, 253735.3 Intensity)
- EPC2: (cell type enhanced, 659148.1 Intensity)
- EPDR1: (cell type enhanced, 54187088.7 Intensity)
- EPHA4 (EPH receptor A4): (group enriched, 2441684.4 Intensity)
- EPHA5 (EPH receptor A5): (cell type enhanced, 361655.7 Intensity)
- EPHA7 (EPH receptor A7): (group enriched, 496572.0 Intensity)
- EPHB2: (group enriched, 2387934.2 Intensity)
- EPHX4: (group enriched, 1845492.1 Intensity)
- EPM2AIP1: (cell type enhanced, 33047813.3 Intensity)
- ERBB4: (cell type enhanced, 1307840.8 Intensity)
- ERC2: (group enriched, 10662185.7 Intensity)
- ERCC3: (cell type enhanced, 5713312.6 Intensity)
- ERLEC1: (group enriched, 19517339.1 Intensity)
- ESF1: (cell type enhanced, 2543267.4 Intensity)
- EXTL1: (cell type enriched, 80077.1 Intensity)
- EXTL2: (cell type enhanced, 6288288.4 Intensity)
- EXTL3: (group enriched, 6437904.8 Intensity)
- FADS3: (cell type enhanced, 268068.5 Intensity)
- FAM120A: (cell type enhanced, 111264377.0 Intensity)
- FAM120B: (group enriched, 29075347.8 Intensity)
- FAM120C (family with sequence similarity 120 member C): (cell type enhanced, 5628895.9 Intensity)
- FAM124A: (group enriched, 242309.6 Intensity)
- FAM131A: (cell type enriched, 350302.5 Intensity)
- FAM131B (family with sequence similarity 131 member B): (group enriched, 318087.0 Intensity)
- FAM135B: (group enriched, 59031.9 Intensity)
- FAM162B: (cell type enhanced, 332068.2 Intensity)
- FAM168A (family with sequence similarity 168 member A): (cell type enhanced, 4073524.3 Intensity)
- FAM168B: (cell type enriched, 35204.3 Intensity)
- FAM169A: (cell type enriched, 73433223.4 Intensity)
- FAM171A2: (group enriched, 2922021.5 Intensity)
- FAM174A: (cell type enhanced, 3006484.2 Intensity)
- FAM20B: (cell type enhanced, 3594382.1 Intensity)
- FAM219A: (cell type enhanced, 607388.0 Intensity)
- FAM221A: (group enriched, 198620.8 Intensity)
- FAM222B (family with sequence similarity 222 member B): (cell type enriched, 663448.2 Intensity)
- FAM234B: (cell type enriched, 8953271.5 Intensity)
- FAM241B: (group enriched, 6179030.7 Intensity)
- FAM3C: (group enriched, 12803186.5 Intensity)
- FAM50B: (cell type enhanced, 1353044.2 Intensity)
- FAN1: (group enriched, 5203028.4 Intensity)
- FARSA: (cell type enriched, 303279967.3 Intensity)
- FARSB: (cell type enriched, 526350415.9 Intensity)
- FAT3: (group enriched, 1269057.1 Intensity)
- FAT4: (cell type enriched, 9656.8 Intensity)
- FAXC: (group enriched, 10862.5 Intensity)
- FBLL1 (fibrillarin like rRNA 2'-O-methyltransferase 1): (cell type enhanced, 20420418.2 Intensity)
- FBRSL1: (group enriched, 52600.8 Intensity)
- FBXL16: (group enriched, 20727530.4 Intensity)
- FBXL17: (group enriched, 410754.6 Intensity)
- FBXL18: (group enriched, 4497826.1 Intensity)
- FBXL19 (F-box and leucine rich repeat protein 19): (group enriched, 4624033.8 Intensity)
- FBXL3: (cell type enriched, 272419.4 Intensity)
- FBXO11 (F-box protein 11): (cell type enhanced, 742684.7 Intensity)
- FBXO2: (group enriched, 21739974.3 Intensity)
- FBXO27: (cell type enhanced, 15390.3 Intensity)
- FBXO28: (cell type enhanced, 126985.5 Intensity)
- FBXO31: (group enriched, 331055.5 Intensity)
- FBXO34: (cell type enriched, 32996.9 Intensity)
- FBXO41: (group enriched, 6425984.7 Intensity)
- FBXO42: (cell type enhanced, 115624.4 Intensity)
- FBXO44: (group enriched, 1860941.3 Intensity)
- FBXO46: (cell type enhanced, 127785.9 Intensity)
- FBXW11: (cell type enriched, 7354270.2 Intensity)
- FBXW2: (cell type enhanced, 331831.6 Intensity)
- FBXW7: (group enriched, 274584.0 Intensity)
- FCF1: (group enriched, 3468.4 Intensity)
- FEM1B: (group enriched, 149483.4 Intensity)
- FEZ1: (group enriched, 948144.3 Intensity)
- FGF12: (group enriched, 7054592.8 Intensity)
- FGF13: (group enriched, 534388.5 Intensity)
- FGFR3: (group enriched, 543955.9 Intensity)
- FHIP1A: (cell type enhanced, 2937780.7 Intensity)
- FHIP1B: (cell type enhanced, 3422085.3 Intensity)
- FIGN: (cell type enriched, 10532.3 Intensity)
- FKBP1B: (group enriched, 230118.4 Intensity)
- FKBP8: (cell type enhanced, 13245918.1 Intensity)
- FKRP: (cell type enhanced, 1398640.4 Intensity)
- FKTN: (group enriched, 188537.2 Intensity)
- FLYWCH1: (cell type enhanced, 226424.0 Intensity)
- FMN2: (group enriched, 2495154.4 Intensity)
- FMR1 (fragile X messenger ribonucleoprotein 1): (cell type enhanced, 12880757.3 Intensity)
- FNIP1: (group enriched, 1001515.0 Intensity)
- FNIP2: (cell type enriched, 308538.9 Intensity)
- FOSB: (cell type enriched, 65269.6 Intensity)
- FOSL2: (cell type enhanced, 249803.9 Intensity)
- FOXG1: (cell type enriched, 737311.1 Intensity)
- FOXJ2: (group enriched, 41102.1 Intensity)
- FOXJ3 (forkhead box J3): (cell type enhanced, 537765.6 Intensity)
- FOXK2: (cell type enhanced, 2878772.4 Intensity)
- FOXM1 (forkhead box M1): (cell type enriched, 61771.0 Intensity)
- FOXP2: (group enriched, 17083.0 Intensity)
- FOXRED2: (group enriched, 3513854.1 Intensity)
- FRA10AC1: (group enriched, 642592.1 Intensity)
- FREM3 (FRAS1 related extracellular matrix 3): (cell type enriched, 64040.6 Intensity)
- FRMPD4: (group enriched, 163230.6 Intensity)
- FRRS1L: (group enriched, 6602731.1 Intensity)
- FRS3: (group enriched, 22385.9 Intensity)
- FRY: (cell type enhanced, 8960735.4 Intensity)
- FSD1: (cell type enhanced, 6958946.9 Intensity)
- FSD1L: (group enriched, 5191847.9 Intensity)
- FSTL4: (group enriched, 93433.8 Intensity)
- FUT9: (group enriched, 3486077.9 Intensity)
- FXR2: (cell type enhanced, 12858756.9 Intensity)
- FXYD6: (group enriched, 19422320.1 Intensity)
- FXYD7: (group enriched, 4134167.0 Intensity)
- FYTTD1: (cell type enhanced, 10479672.5 Intensity)
- G3BP2: (cell type enriched, 96735489.7 Intensity)
- GABARAPL1: (cell type enhanced, 1219494.4 Intensity)
- GABBR1: (group enriched, 14413873.8 Intensity)
- GABBR2: (group enriched, 8520031.6 Intensity)
- GABRA1: (cell type enhanced, 6970800.0 Intensity)
- GABRA2: (group enriched, 78054.2 Intensity)
- GABRA3: (group enriched, 7666380.4 Intensity)
- GABRA4: (group enriched, 187843.2 Intensity)
- GABRA5: (cell type enhanced, 307129.5 Intensity)
- GABRB2: (group enriched, 8463704.9 Intensity)
- GABRD: (cell type enhanced, 1141268.5 Intensity)
- GABRG1: (cell type enhanced, 422734.3 Intensity)
- GABRG2: (group enriched, 3316821.9 Intensity)
- GAD1: (group enriched, 2871053.4 Intensity)
- GAL3ST3: (group enriched, 301982.7 Intensity)
- GALNT13: (group enriched, 502251.2 Intensity)
- GALNT16: (group enriched, 8503870.8 Intensity)
- GALNT17: (cell type enriched, 33765467.1 Intensity)
- GALNT18: (group enriched, 392878.8 Intensity)
- GALNT9 (polypeptide N-acetylgalactosaminyltransferase 9): (cell type enriched, 2846216.5 Intensity)
- GAP43 (growth associated protein 43): (group enriched, 39271796.3 Intensity)
- GARNL3: (group enriched, 757522.5 Intensity)
- GAS7: (group enriched, 28553969.9 Intensity)
- GATAD2B (GATA zinc finger domain containing 2B): (cell type enhanced, 9490132.6 Intensity)
- GBA2: (group enriched, 5564540.9 Intensity)
- GDAP1: (group enriched, 49346790.3 Intensity)
- GDAP1L1: (group enriched, 5872579.6 Intensity)
- GDI1: (group enriched, 279005050.1 Intensity)
- GDPD1: (cell type enhanced, 11405137.4 Intensity)
- GEMIN8: (group enriched, 128675.6 Intensity)
- GFOD1: (group enriched, 43102816.6 Intensity)
- GFRA2: (group enriched, 2012878.3 Intensity)
- GGA3: (cell type enhanced, 2896482.1 Intensity)
- GH1: (group enriched, 1007919.9 Intensity)
- GID4: (group enriched, 64043.9 Intensity)
- GKAP1: (group enriched, 815668.1 Intensity)
- GLCE: (cell type enhanced, 5151066.5 Intensity)
- GLG1: (cell type enhanced, 92238084.3 Intensity)
- GLRB: (group enriched, 2327212.3 Intensity)
- GLUL: (group enriched, 44096612.0 Intensity)
- GMEB1: (cell type enhanced, 2248420.8 Intensity)
- GNAO1: (group enriched, 389595624.6 Intensity)
- GNAZ: (group enriched, 13819744.7 Intensity)
- GNB5: (group enriched, 10718428.6 Intensity)
- GNG13: (group enriched, 1721768.8 Intensity)
- GNG3: (group enriched, 1718874.6 Intensity)
- GOLGA2: (cell type enhanced, 30219872.0 Intensity)
- GOLGA5: (cell type enhanced, 14031398.7 Intensity)
- GOLGA7B: (group enriched, 1255749.0 Intensity)
- GOLM1: (cell type enhanced, 23953752.4 Intensity)
- GOLM2: (cell type enhanced, 33809529.9 Intensity)
- GON4L: (cell type enhanced, 518463.2 Intensity)
- GPANK1: (cell type enriched, 139932.9 Intensity)
- GPATCH2L: (cell type enriched, 15332.2 Intensity)
- GPC5: (group enriched, 645211.2 Intensity)
- GPM6A: (group enriched, 145551059.7 Intensity)
- GPN2: (group enriched, 9546.2 Intensity)
- GPR137 (G protein-coupled receptor 137): (cell type enriched, 178958.5 Intensity)
- GPR137C: (cell type enriched, 22776.1 Intensity)
- GPR155: (group enriched, 92480.4 Intensity)
- GPR162: (group enriched, 21592.3 Intensity)
- GPR37: (group enriched, 2028722.7 Intensity)
- GPR68: (group enriched, 547649.5 Intensity)
- GPRASP1: (group enriched, 447777.3 Intensity)
- GPRASP2: (group enriched, 10931574.5 Intensity)
- GPRIN1: (group enriched, 23520089.1 Intensity)
- GRAMD1B: (group enriched, 4342005.5 Intensity)
- GRAMD1C: (group enriched, 435048.7 Intensity)
- GRIA1: (group enriched, 3545624.4 Intensity)
- GRIA2: (group enriched, 55020338.6 Intensity)
- GRIA3 (glutamate ionotropic receptor AMPA type subunit 3): (group enriched, 7102371.9 Intensity)
- GRIA4: (cell type enhanced, 3078126.1 Intensity)
- GRID1: (group enriched, 1034056.9 Intensity)
- GRIK3: (group enriched, 1282173.8 Intensity)
- GRIN1: (group enriched, 193531630.0 Intensity)
- GRIN2A: (group enriched, 2402999.8 Intensity)
- GRIN2B: (group enriched, 3212934.0 Intensity)
- GRK2: (cell type enhanced, 29076639.7 Intensity)
- GRM1: (cell type enhanced, 732227.7 Intensity)
- GRM2: (group enriched, 7787710.7 Intensity)
- GRM3: (group enriched, 6364630.4 Intensity)
- GRM4: (group enriched, 412800.8 Intensity)
- GRM5: (group enriched, 5595751.7 Intensity)
- GRM6: (group enriched, 1869717.1 Intensity)
- GRM7: (group enriched, 1433265.1 Intensity)
- GSE1: (group enriched, 1047003.1 Intensity)
- GSK3A: (group enriched, 10185065.9 Intensity)
- GSK3B: (cell type enhanced, 11994471.8 Intensity)
- GTF2H1: (group enriched, 1745370.3 Intensity)
- GTF2H3: (group enriched, 406494.6 Intensity)
- GTF2H4: (cell type enriched, 4997073.5 Intensity)
- GTF2H5 (general transcription factor IIH subunit 5): (cell type enriched, 108111.1 Intensity)
- GUCY1A2: (cell type enhanced, 17124000.8 Intensity)
- GUCY1B1: (group enriched, 24721453.4 Intensity)
- GZF1: (group enriched, 49533.8 Intensity)
- HABP4: (cell type enriched, 15244974.7 Intensity)
- HACD2: (cell type enhanced, 4703206.9 Intensity)
- HAGHL: (group enriched, 295925.3 Intensity)
- HAPLN4: (group enriched, 6479779.3 Intensity)
- HAPSTR1: (cell type enriched, 362517.6 Intensity)
- HAS1: (cell type enhanced, 58824.4 Intensity)
- HCN1: (cell type enhanced, 669165.4 Intensity)
- HCN4: (group enriched, 8697.1 Intensity)
- HDAC2: (cell type enhanced, 3829014.7 Intensity)
- HDAC9: (group enriched, 898211.6 Intensity)
- HDGFL3: (cell type enhanced, 25055779.6 Intensity)
- HEATR1: (cell type enhanced, 22692201.2 Intensity)
- HECW1: (group enriched, 3614155.6 Intensity)
- HECW2: (cell type enhanced, 12871348.9 Intensity)
- HERC1: (cell type enhanced, 4711600.8 Intensity)
- HERC3 (HECT and RLD domain containing E3 ubiquitin protein ligase 3): (group enriched, 320088.7 Intensity)
- HERPUD2: (group enriched, 16527.7 Intensity)
- HID1: (cell type enhanced, 14834738.5 Intensity)
- HINFP: (cell type enriched, 61980.2 Intensity)
- HIVEP1: (group enriched, 243354.1 Intensity)
- HIVEP2 (HIVEP zinc finger 2): (cell type enhanced, 409958.1 Intensity)
- HIVEP3: (cell type enriched, 6091.8 Intensity)
- HLTF (helicase like transcription factor): (cell type enhanced, 10518533.3 Intensity)
- HMBOX1: (cell type enhanced, 1435643.7 Intensity)
- HMG20A: (cell type enhanced, 12583717.5 Intensity)
- HNRNPA0: (cell type enhanced, 137157901.2 Intensity)
- HNRNPA3: (cell type enhanced, 651697819.9 Intensity)
- HNRNPDL (heterogeneous nuclear ribonucleoprotein D like): (cell type enhanced, 199245818.3 Intensity)
- HNRNPH2: (cell type enriched, 110179852.8 Intensity)
- HNRNPH3: (cell type enhanced, 131778384.9 Intensity)
- HNRNPL: (cell type enhanced, 319330990.8 Intensity)
- HNRNPLL: (cell type enhanced, 26623211.4 Intensity)
- HNRNPR: (cell type enhanced, 700094725.9 Intensity)
- HNRNPUL2: (cell type enhanced, 396071997.5 Intensity)
- HOMER1 (homer scaffold protein 1): (group enriched, 45219502.7 Intensity)
- HOMER2: (cell type enhanced, 20818811.7 Intensity)
- HOOK3: (cell type enhanced, 33248666.1 Intensity)
- HPCA: (group enriched, 6817304.6 Intensity)
- HPCAL1: (cell type enhanced, 40513664.8 Intensity)
- HPCAL4: (group enriched, 13520347.8 Intensity)
- HR: (cell type enriched, 21773.4 Intensity)
- HRH1: (cell type enriched, 76413.2 Intensity)
- HS6ST1 (heparan sulfate 6-O-sulfotransferase 1): (cell type enhanced, 1300379.4 Intensity)
- HS6ST3: (cell type enriched, 36203.9 Intensity)
- HSD11B1L: (cell type enriched, 782761.2 Intensity)
- HSPA13: (group enriched, 27714256.0 Intensity)
- HSPH1: (cell type enhanced, 86329721.9 Intensity)
- HYCC2: (group enriched, 5656965.7 Intensity)
- HYOU1: (group enriched, 277905567.5 Intensity)
- ICA1L: (cell type enhanced, 1875485.5 Intensity)
- ICAM5: (group enriched, 37309500.7 Intensity)
- ICE1 (interactor of little elongation complex ELL subunit 1): (group enriched, 764570.2 Intensity)
- ICOSLG: (group enriched, 958682.1 Intensity)
- IDS: (group enriched, 2651797.3 Intensity)
- IGDCC4: (group enriched, 1198016.4 Intensity)
- IGLON5: (group enriched, 1503447.8 Intensity)
- IL21: (cell type enhanced, 3568973.9 Intensity)
- IL24: (cell type enriched, 38155.6 Intensity)
- ILF2: (cell type enhanced, 241635512.4 Intensity)
- IMP3: (cell type enhanced, 6593296.1 Intensity)
- ING1 (inhibitor of growth family member 1): (cell type enhanced, 565577.9 Intensity)
- ING3: (group enriched, 469339.1 Intensity)
- ING4: (cell type enhanced, 284111.8 Intensity)
- INKA2: (group enriched, 8969.4 Intensity)
- INPP4A (inositol polyphosphate-4-phosphatase type I A): (cell type enhanced, 13665046.0 Intensity)
- INTS12: (cell type enhanced, 1159154.8 Intensity)
- INTU: (cell type enriched, 1375788.7 Intensity)
- IP6K2 (inositol hexakisphosphate kinase 2): (cell type enriched, 13916.9 Intensity)
- IPPK (inositol-pentakisphosphate 2-kinase): (cell type enriched, 10333.6 Intensity)
- IQSEC1: (group enriched, 30148670.2 Intensity)
- IQSEC2: (group enriched, 20551884.4 Intensity)
- IQSEC3 (IQ motif and Sec7 domain ArfGEF 3): (group enriched, 3755617.1 Intensity)
- IRS2: (cell type enhanced, 1583143.5 Intensity)
- ISLR2: (group enriched, 720158.4 Intensity)
- ITFG1: (cell type enhanced, 10358691.4 Intensity)
- ITM2C: (cell type enhanced, 6650525.0 Intensity)
- ITPK1: (group enriched, 4507477.0 Intensity)
- ITPKA: (group enriched, 7738359.3 Intensity)
- ITPR1: (cell type enhanced, 74585975.1 Intensity)
- JADE1: (group enriched, 47450.3 Intensity)
- JAKMIP2: (group enriched, 520712.9 Intensity)
- JAKMIP3: (group enriched, 753125.3 Intensity)
- JAZF1 (JAZF zinc finger 1): (cell type enriched, 201861.2 Intensity)
- JMJD1C: (group enriched, 42381.3 Intensity)
- JMJD6: (cell type enhanced, 1600560.2 Intensity)
- JPH3: (group enriched, 906894.0 Intensity)
- JPH4: (group enriched, 2164765.3 Intensity)
- JUND: (group enriched, 176866.3 Intensity)
- KAT14: (cell type enhanced, 76747.4 Intensity)
- KAT2A: (cell type enhanced, 1793077.8 Intensity)
- KATNAL1: (group enriched, 2076202.6 Intensity)
- KATNB1: (cell type enhanced, 3032581.0 Intensity)
- KBTBD3: (group enriched, 487173.0 Intensity)
- KBTBD6 (kelch repeat and BTB domain containing 6): (cell type enriched, 3431304.2 Intensity)
- KCNA1: (group enriched, 1024712.0 Intensity)
- KCNA2: (group enriched, 83537.3 Intensity)
- KCNA6: (group enriched, 4268197.3 Intensity)
- KCNAB1: (cell type enhanced, 641327.2 Intensity)
- KCNAB2: (cell type enhanced, 31456026.0 Intensity)
- KCNB1: (group enriched, 1792213.0 Intensity)
- KCNC1 (potassium voltage-gated channel subfamily C member 1): (group enriched, 2364635.5 Intensity)
- KCNC3: (group enriched, 478975.3 Intensity)
- KCND2: (cell type enriched, 191224.6 Intensity)
- KCNH1: (group enriched, 248134.7 Intensity)
- KCNJ11: (group enriched, 3920947.6 Intensity)
- KCNJ3: (group enriched, 704369.2 Intensity)
- KCNJ4: (group enriched, 362629.9 Intensity)
- KCNJ6: (cell type enriched, 49503.2 Intensity)
- KCNJ9: (group enriched, 10990047.3 Intensity)
- KCNK1: (group enriched, 332886.5 Intensity)
- KCNMA1: (group enriched, 7278871.0 Intensity)
- KCNMB4: (group enriched, 3992.1 Intensity)
- KCNQ2: (group enriched, 383105.0 Intensity)
- KCNQ3: (group enriched, 53101.7 Intensity)
- KCNQ5: (group enriched, 194018.3 Intensity)
- KCNS2 (potassium voltage-gated channel modifier subfamily S member 2): (cell type enriched, 13253.2 Intensity)
- KCNT1 (potassium sodium-activated channel subfamily T member 1): (group enriched, 974756.0 Intensity)
- KCNV1: (cell type enriched, 176295.8 Intensity)
- KCTD1 (potassium channel tetramerization domain containing 1): (cell type enhanced, 665273.6 Intensity)
- KCTD13: (cell type enriched, 25169.4 Intensity)
- KCTD16: (group enriched, 25131385.4 Intensity)
- KCTD2 (potassium channel tetramerization domain containing 2): (group enriched, 2486531.5 Intensity)
- KCTD4: (group enriched, 315390.3 Intensity)
- KCTD8: (group enriched, 3333691.7 Intensity)
- KDELR1: (cell type enhanced, 5816308.4 Intensity)
- KDM1B: (cell type enhanced, 2376424.1 Intensity)
- KDM4A: (group enriched, 85604.6 Intensity)
- KDM5A: (cell type enhanced, 3075102.8 Intensity)
- KDM5C: (cell type enhanced, 7148356.4 Intensity)
- KDM6A (lysine demethylase 6A): (cell type enhanced, 4014481.3 Intensity)
- KHDRBS1: (cell type enhanced, 102277117.4 Intensity)
- KHDRBS2: (cell type enriched, 16594673.7 Intensity)
- KHDRBS3: (cell type enriched, 196259169.5 Intensity)
- KHSRP: (cell type enhanced, 237951275.9 Intensity)
- KIAA0319: (group enriched, 1409494.8 Intensity)
- KIAA0319L: (cell type enhanced, 8694284.6 Intensity)
- KIAA0513: (group enriched, 31410528.8 Intensity)
- KIAA1549: (cell type enhanced, 994654.6 Intensity)
- KIAA1549L: (group enriched, 2594233.2 Intensity)
- KIAA1586: (cell type enriched, 5822.4 Intensity)
- KIF17: (cell type enriched, 779042.4 Intensity)
- KIF1A: (group enriched, 29070695.8 Intensity)
- KIF21A: (cell type enhanced, 26722212.8 Intensity)
- KIF21B: (group enriched, 3619092.2 Intensity)
- KIF3A: (cell type enhanced, 17851353.5 Intensity)
- KIF3B: (cell type enhanced, 19182730.7 Intensity)
- KIF5A: (group enriched, 6857930.3 Intensity)
- KIF5C: (group enriched, 43250047.9 Intensity)
- KIFAP3: (cell type enhanced, 9846117.9 Intensity)
- KIFC2 (kinesin family member C2): (group enriched, 2001636.1 Intensity)
- KIRREL3: (group enriched, 485092.5 Intensity)
- KLF16: (group enriched, 118357.6 Intensity)
- KLHDC2: (cell type enhanced, 840376.5 Intensity)
- KLHDC3: (group enriched, 20973.7 Intensity)
- KLHL13: (cell type enhanced, 527724.4 Intensity)
- KLHL15: (group enriched, 20944.7 Intensity)
- KLHL22: (cell type enhanced, 18574069.0 Intensity)
- KLHL25: (group enriched, 9200.1 Intensity)
- KLHL29: (cell type enriched, 4857774.5 Intensity)
- KLHL3: (cell type enhanced, 6042109.6 Intensity)
- KLHL42: (cell type enhanced, 4593537.4 Intensity)
- KLHL5: (cell type enriched, 143107.2 Intensity)
- KLHL7: (cell type enhanced, 390610.9 Intensity)
- KLK6: (group enriched, 299169.3 Intensity)
- KNDC1: (group enriched, 7609088.3 Intensity)
- KPNA1: (cell type enhanced, 10395295.7 Intensity)
- KPNA6: (cell type enhanced, 1801338.7 Intensity)
- KRABD1 (KRAB domain containing 1): (group enriched, 31066.8 Intensity)
- L1CAM (L1 cell adhesion molecule): (group enriched, 36918944.2 Intensity)
- L3MBTL2: (cell type enhanced, 1081456.1 Intensity)
- L3MBTL3: (group enriched, 174443.8 Intensity)
- LAMP5 (lysosome associated membrane protein 5): (group enriched, 468607.1 Intensity)
- LANCL3: (group enriched, 111659.8 Intensity)
- LARGE1: (cell type enriched, 1885865.5 Intensity)
- LARP1: (cell type enhanced, 63507455.6 Intensity)
- LARP4B: (cell type enhanced, 4333940.7 Intensity)
- LARP6: (cell type enhanced, 7690665.9 Intensity)
- LDB1: (group enriched, 149229.6 Intensity)
- LDB2: (group enriched, 782874.4 Intensity)
- LEMD3: (cell type enhanced, 15670666.5 Intensity)
- LIG4: (cell type enhanced, 3362188.0 Intensity)
- LIN7A: (cell type enhanced, 32316519.6 Intensity)
- LINGO1: (group enriched, 10942537.0 Intensity)
- LIPM: (group enriched, 262681.0 Intensity)
- LMBRD2: (cell type enhanced, 1846354.7 Intensity)
- LMTK1: (group enriched, 545837.2 Intensity)
- LMTK3: (group enriched, 17479622.7 Intensity)
- LNX1: (group enriched, 470981.0 Intensity)
- LONRF2: (cell type enriched, 10103822.5 Intensity)
- LPCAT4 (lysophosphatidylcholine acyltransferase 4): (group enriched, 12698301.7 Intensity)
- LPGAT1 (lysophosphatidylglycerol acyltransferase 1): (group enriched, 4934513.4 Intensity)
- LRATD1: (cell type enriched, 72385.2 Intensity)
- LRFN1: (group enriched, 141333.7 Intensity)
- LRFN2 (leucine rich repeat and fibronectin type III domain containing 2): (group enriched, 541884.9 Intensity)
- LRFN3: (group enriched, 812110.4 Intensity)
- LRFN4: (group enriched, 429410.4 Intensity)
- LRP11: (cell type enhanced, 798489.9 Intensity)
- LRP12: (cell type enriched, 760995.9 Intensity)
- LRP3: (group enriched, 85003.5 Intensity)
- LRRC14: (cell type enhanced, 2539159.5 Intensity)
- LRRC24: (group enriched, 13281.7 Intensity)
- LRRC28: (cell type enhanced, 104908.9 Intensity)
- LRRC30: (cell type enriched, 15912.2 Intensity)
- LRRC41: (cell type enhanced, 3460648.7 Intensity)
- LRRC4B: (group enriched, 1299383.8 Intensity)
- LRRC4C: (group enriched, 30453.4 Intensity)
- LRRC73 (leucine rich repeat containing 73): (cell type enhanced, 480326.7 Intensity)
- LRRC75A (leucine rich repeat containing 75A): (group enriched, 954710.3 Intensity)
- LRRC8A: (group enriched, 6584164.9 Intensity)
- LRRC8B: (group enriched, 49863.0 Intensity)
- LRRC8D: (cell type enhanced, 3307325.0 Intensity)
- LRRN2: (cell type enriched, 370347.3 Intensity)
- LRRTM1: (group enriched, 1117463.7 Intensity)
- LRRTM2: (group enriched, 428300.1 Intensity)
- LRRTM4: (group enriched, 874563.2 Intensity)
- LSAMP: (group enriched, 32811558.1 Intensity)
- LSM10: (cell type enriched, 133849.2 Intensity)
- LSM11 (LSM11, U7 small nuclear RNA associated): (group enriched, 272849.3 Intensity)
- LUC7L: (cell type enhanced, 18377168.9 Intensity)
- LY6H: (group enriched, 1857722.4 Intensity)
- LYRM9: (cell type enhanced, 159265.3 Intensity)
- LYSMD1: (group enriched, 2266202.8 Intensity)
- LZTS1: (group enriched, 149031.8 Intensity)
- LZTS3: (cell type enhanced, 1847612.0 Intensity)
- MACIR: (group enriched, 285308.3 Intensity)
- MACROD2: (cell type enhanced, 6508839.2 Intensity)
- MAD1L1: (cell type enhanced, 10009603.2 Intensity)
- MAD2L1BP: (cell type enriched, 2726615.8 Intensity)
- MADD: (group enriched, 23031622.6 Intensity)
- MAFG: (group enriched, 17423759.6 Intensity)
- MAFK: (cell type enhanced, 102827.2 Intensity)
- MAGED1: (cell type enhanced, 1089869.2 Intensity)
- MAGED4: (cell type enhanced, 4522083.3 Intensity)
- MAGED4B: (cell type enhanced, 4522083.3 Intensity)
- MAGEE1: (cell type enhanced, 476171.4 Intensity)
- MAGEH1: (group enriched, 879273.5 Intensity)
- MAGI3: (cell type enhanced, 1176933.1 Intensity)
- MAK16: (cell type enhanced, 2522176.6 Intensity)
- MAMLD1: (group enriched, 510490.8 Intensity)
- MAN1B1: (cell type enhanced, 6695030.5 Intensity)
- MAN2A2: (cell type enhanced, 47309524.1 Intensity)
- MAN2B1: (group enriched, 12979771.9 Intensity)
- MANBAL: (cell type enhanced, 233718.3 Intensity)
- MANEAL: (group enriched, 2188574.5 Intensity)
- MAP1A: (group enriched, 662072913.1 Intensity)
- MAP1B: (group enriched, 566265746.4 Intensity)
- MAP1LC3A (microtubule associated protein 1 light chain 3 alpha): (group enriched, 11259332.4 Intensity)
- MAP2 (microtubule associated protein 2): (group enriched, 1154589723.4 Intensity)
- MAP2K1: (group enriched, 23735693.0 Intensity)
- MAP3K10: (group enriched, 1602924.0 Intensity)
- MAP3K9: (group enriched, 276306.7 Intensity)
- MAP4K3: (group enriched, 2141233.8 Intensity)
- MAP6: (group enriched, 185301580.6 Intensity)
- MAP6D1 (MAP6 domain containing 1): (group enriched, 5363159.6 Intensity)
- MAP9: (group enriched, 839095.3 Intensity)
- MAPK10: (group enriched, 3533624.3 Intensity)
- MAPK11: (group enriched, 1034395.9 Intensity)
- MAPK4: (cell type enriched, 1275802.9 Intensity)
- MAPK8: (cell type enhanced, 5776955.9 Intensity)
- MAPK8IP1 (mitogen-activated protein kinase 8 interacting protein 1): (group enriched, 288335.5 Intensity)
- MAPK8IP2: (group enriched, 339758.1 Intensity)
- MAPRE2: (group enriched, 57524969.9 Intensity)
- MAPRE3: (cell type enhanced, 43309318.8 Intensity)
- MAPT: (group enriched, 210744260.8 Intensity)
- MARCHF6: (cell type enriched, 731185.7 Intensity)
- MARK1: (group enriched, 1624976.6 Intensity)
- MARK4: (group enriched, 763455.0 Intensity)
- MAST1: (group enriched, 5403433.6 Intensity)
- MAST3: (cell type enhanced, 11912524.9 Intensity)
- MATR3: (cell type enriched, 785785672.7 Intensity)
- MBD3: (group enriched, 1051411.4 Intensity)
- MBD5 (methyl-CpG binding domain protein 5): (group enriched, 206485.4 Intensity)
- MBLAC1: (cell type enhanced, 127356.1 Intensity)
- MBNL2: (cell type enhanced, 263118.0 Intensity)
- MBTPS2: (group enriched, 544285.7 Intensity)
- MCF2L2: (group enriched, 411321.6 Intensity)
- MCRIP1: (cell type enhanced, 57814268.4 Intensity)
- MCRS1: (cell type enhanced, 1204019.5 Intensity)
- MCTP1: (group enriched, 7355959.5 Intensity)
- MDGA2: (cell type enhanced, 1806021.2 Intensity)
- MDN1: (cell type enhanced, 63782280.9 Intensity)
- MECP2: (cell type enhanced, 189127337.4 Intensity)
- MED11: (group enriched, 124913.1 Intensity)
- MED12L: (group enriched, 193122.7 Intensity)
- MED19: (group enriched, 2835358.7 Intensity)
- MED25: (group enriched, 119219.5 Intensity)
- MED26: (cell type enhanced, 374641.4 Intensity)
- MED9: (group enriched, 36420.5 Intensity)
- MEF2C: (cell type enhanced, 3665518.2 Intensity)
- MEF2D: (cell type enhanced, 1791500.2 Intensity)
- MEGF8: (group enriched, 2739902.4 Intensity)
- MEGF9: (group enriched, 214561.5 Intensity)
- MEIS2: (cell type enhanced, 100275.0 Intensity)
- METTL21A: (group enriched, 423726.7 Intensity)
- MEX3B: (group enriched, 23648.6 Intensity)
- MFAP1: (cell type enhanced, 21628610.7 Intensity)
- MFSD8: (cell type enriched, 15677503.7 Intensity)
- MGAT5B: (cell type enriched, 310768.0 Intensity)
- MGRN1: (group enriched, 1285225.4 Intensity)
- MICU3: (group enriched, 4847224.6 Intensity)
- MIER2: (cell type enriched, 12715.5 Intensity)
- MIER3: (cell type enhanced, 85040.9 Intensity)
- MIGA1: (cell type enhanced, 3100031.7 Intensity)
- MKRN1: (group enriched, 30189.7 Intensity)
- MLH1 (mutL homolog 1): (cell type enhanced, 15745925.6 Intensity)
- MLLT11: (cell type enriched, 2453780.1 Intensity)
- MLLT3: (group enriched, 283576.3 Intensity)
- MMP17: (group enriched, 5268.7 Intensity)
- MNAT1: (cell type enhanced, 4642102.1 Intensity)
- MOAP1: (cell type enriched, 8314951.3 Intensity)
- MORC3: (group enriched, 19905159.4 Intensity)
- MORN1: (cell type enhanced, 2167154.2 Intensity)
- MOSPD3 (motile sperm domain containing 3): (cell type enriched, 8327.6 Intensity)
- MOXD1: (group enriched, 1053736.8 Intensity)
- MPHOSPH10: (cell type enhanced, 3740447.0 Intensity)
- MPND: (cell type enriched, 880157.8 Intensity)
- MPP2: (group enriched, 18985642.3 Intensity)
- MPPED1: (cell type enriched, 1208409.3 Intensity)
- MRAS: (group enriched, 5177217.0 Intensity)
- MREG: (cell type enhanced, 78246.1 Intensity)

Gene class: Elevated expression in Neurons (cell type (protein))
